# Golgi to plasma membrane transport

Organism: Candida albicans SC5314
Source: Gene Ontology annotations
Aspect: biological process
Evidence codes: IBA biological aspect of ancestor; IMP mutant phenotype

The directed movement of substances from the Golgi to the plasma membrane in transport vesicles that move from the trans-Golgi network to the plasma membrane. Golgi to plasma membrane transport precedes exocytosis.

Genes annotated directly (1):
- SEC4 (Rab family GTPase): acts upstream of or within, IMP PMID:16178371

Genes annotated directly: involved in, IBA (11):
SEC15, SEC5, EXO84, RCY1, BUD7, SEC8, SEC10, CHS5, SEC3, CHS6, SRO77

Further genes annotated to more specific terms (10):
- APM1 (Apm1p)
- ARL3 (Arf family GTPase)
- CAALFM_C202000WA (uncharacterized protein)
- GEA2 (Arf family guanine nucleotide exchange factor)
- PIKA (1-phosphatidylinositol 4-kinase)
- PIKALPHA
- RGD1 (Rgd1p)
- SEC18 (AAA family ATPase)
- SFH5 (Sfh5p)
- SYS1 (Sys1p)

Identifier: GO:0006893
Synonyms: Golgi to plasma membrane vesicle-mediated transport
Parent terms: is a post-Golgi vesicle-mediated transport; is a vesicle-mediated transport to the plasma membrane
Child terms with annotated genes: Golgi to plasma membrane protein transport (11)
